# PMC2896697-425939.f1.xls-DOWN-hsa-let-7e

Organism: Homo sapiens
Source: Enrichr library Rummagene signatures
Set type: gene sets mined from supplementary tables of open-access papers
Resource: https://rummagene.com/

Labelled down (803):
AAK1, ABCB9, ABCC5, ABL2, ACER2, ACSL6, ACTR10, ACVR1B, ACVR1C, ACVR2A, ACVR2B, ADAMTS1, ADAMTS14, ADAMTS5, ADAMTS6, ADAMTS8, ADCY9, ADIPOR2, ADRB1, ADRB2, ADRB3, AEN, AFDN, AFF2, AGO1,
AGO3, AGO4, AHCTF1, AKAP5, AKAP6, AKT2, ALKBH1, ALPK3, AMER3, AMMECR1L, AMT, ANGPTL2, ANKFY1, ANKRD28, ANKRD46, ANKRD49, ANKRD52, AP1S1, APBB3, APC2, ARHGAP20, ARHGAP28, ARHGEF15, ARID3A, ARID3B,
ARL4D, ARL5A, ARPP19, ARRDC4, ATAD2B, ATG16L1, ATG4B, ATOSB, ATP2B4, ATP7B, ATP8B4, ATPAF1, AWAT2, B3GAT1, B3GAT3, BACE2, BACH1, BAHD1, BCAP29, BCAT1, BCL2L1, BCL7A, BEGAIN, BEND4, BIN3,
BLOC1S5, BLOC1S6, BNC2, BRD3, BRF2, BSN, BTBD3, BTBD9, BTF3L4, BTG2, BZW1, BZW2, CACFD1, CACNA1D, CACNA1E, CACNA1I, CACNG4, CALM1, CALN1, CALU, CANT1, CAP1, CAPN3, CASKIN1, CASP3,
CBFA2T3, CBL, CBX2, CCDC93, CCL18, CCL3, CCL3L1, CCL3L3, CCL7, CCND1, CCND2, CCNF, CCNJ, CCNJL, CCR7, CCSAP, CD200R1, CD200R1L, CD86, CDC14B, CDC14C, CDC25A, CDC34, CDC42SE1, CDCA8,
CDKN1A, CDV3, CDYL, CEBPD, CEMIP2, CEP120, CEP135, CEP164, CEP20, CERCAM, CGNL1, CHD4, CHD7, CHIC1, CHST3, CLASP2, CLCN5, CLDN12, CNOT2, CNOT6L, CNTRL, COIL, COL15A1, COL1A1, COL1A2,
COL24A1, COL3A1, COL4A1, COL4A2, COL4A5, COL4A6, COL5A2, COL9A3, CPA4, CPD, CPEB1, CPEB2, CPEB3, CPEB4, CPED1, CPM, CPSF4, CRB2, CRCT1, CREM, CRTAP, CRY2, CTHRC1, CTNS, CTSC,
CYP19A1, CYP46A1, CYTH3, DAGLA, DAPK1, DCUN1D2, DCUN1D3, DDI2, DDN, DDX19A, DDX19B, DENND11, DHX57, DIAPH2, DICER1, DKK3, DLC1, DLGAP4, DLST, DMD, DMP1, DNA2, DNAAF9, DNAJB9, DNAJC1,
DNAL1, DOCK3, DOT1L, DPF2, DPP3, DPYSL3, DTX2, DTX4, DUSP1, DUSP16, DUSP4, DUSP9, DVL3, DYRK1A, DYRK2, DZIP1, E2F2, E2F5, E2F6, EDA, EDEM3, EDN1, EEA1, EEF2K, EFHD2,
EGLN2, EGR3, EIF2S2, EIF4G2, ELF4, ELOVL4, ELP1, EOGT, EPB41, EPHA4, ERCC4, ERCC6, ERO1A, ETNK1, ETNK2, EZH1, EZH2, FAM135A, FAM234B, FAM43A, FARP1, FAS, FASLG, FAXC, FBXL12,
FBXL19, FBXO45, FGD6, FGF11, FGF5, FHIP2B, FIGN, FIGNL2, FNDC3A, FNDC3B, FNIP1, FOXP1, FRAS1, FREM2, FRMD4B, FRS2, FZD4, GAB2, GAB4, GABBR2, GABPA, GABRA6, GALC, GALE, GALNT1,
GALNT15, GALNT2, GALNT4, GAN, GAS7, GATM, GCNT4, GDAP2, GDF6, GDPD1, GEMIN7, GGA3, GHR, GIPC1, GJC1, GLRX, GNAL, GNG5, GNG5B, GNPTAB, GNS, GOLGA4, GOLGA7, GOLT1B, GOPC,
GPATCH3, GPR137, GPR26, GREB1, GRIK2, GRIN3A, GRK3, GRPEL2, GTF2I, GXYLT1, HABP4, HAND1, HAS2, HDLBP, HECTD4, HIC1, HIC2, HIF1AN, HIF3A, HIPK2, HK2, HLF, HMGA1, HMGA2, HOOK1,
HOXA9, HOXC11, HOXD1, HS2ST1, HTR4, ICMT, ICOS, IGDCC3, IGDCC4, IGF1, IGF1R, IGF2BP1, IGF2BP2, IGF2BP3, IGSF1, IKBKE, IKZF2, IL10, IL13, INPP5A, INSR, INTS2, INTS6L, IPO9, IQCB1,
IRS2, ITGB3, ITGB8, KATNAL1, KATNBL1, KCMF1, KCNA6, KCNC1, KCNC4, KCNJ11, KCTD10, KCTD16, KCTD17, KCTD21, KIAA0930, KIAA1549, KIF21B, KLF9, KLHDC8B, KLHL24, KLHL31, KLHL6, KPNA1, KREMEN1, L2HGDH,
LAMP2, LBH, LBR, LCOR, LCORL, LDB3, LGR4, LIMD1, LIMD2, LIN28A, LIN28B, LINGO1, LIPH, LMX1A, LOXL3, LOXL4, LPGAT1, LRFN4, LRIG1, LRIG2, LRIG3, LRRC20, LSM11, LTN1, LUC7L3,
LY75, LY75-CD302, MAN2A2, MAP3K1, MAP3K3, MAP4K3, MAP4K4, MAPK11, MAPK1IP1L, MAPK6, MARS2, MASP1, MDFI, MECP2, MED6, MEF2D, MEGF11, MEIS2, MEIS3, MEIS3P1, MEIS3P2, MEX3A, MFAP3L, MGA, MGAT4A,
MGLL, MIB1, MIEF1, MLLT10, MMP11, MNT, MOB3B, MOB4, MON2, MRS2, MTMR12, MTMR3, MTPN, MTUS1, MVB12B, MXD1, MYCBP, MYCL, MYCLP1, MYCN, MYO1F, MYO5B, MYRIP, NAA30, NAGA,
NAP1L1, NAPEPLD, NDST2, NEFM, NEK3, NEMP1, NEXMIF, NGF, NHLRC3, NID2, NIPA1, NIPAL4, NKAPD1, NKD1, NKIRAS2, NLK, NME4, NME6, NNT, NOVA1, NPEPL1, NPHP3, NRARP, NRAS, NRK,
NRTN, NTN1, NTRK3, NUMBL, NXT2, NYNRIN, OLR1, ONECUT2, OPRM1, OSBPL3, OSMR, OTUD3, P2RX1, P4HA2, PACS2, PAG1, PAK1, PALD1, PANX2, PAPPA, PARD6B, PARM1, PBX2, PBX3, PCDH19,
PCGF3, PCYT1B, PDE12, PDGFB, PDP2, PDPR, PEG10, PEX11B, PGM2L1, PGRMC1, PHACTR2, PHC3, PHF8, PIGA, PIK3IP1, PKN2, PLA2G15, PLA2G3, PLAGL2, PLD3, PLEKHG6, PLEKHH1, PLEKHO1, PLPP6, PLXNA4,
PLXND1, PMAIP1, PNKD, POC1B-GALNT4, POGLUT1, POGZ, POLL, POLR2D, POLR3D, POU2F2, PPARA, PPARGC1A, PPARGC1B, PPP1R12B, PPP1R15B, PPP1R16B, PPTC7, PRDM1, PRKAA2, PRKAB2, PRPF38B, PRRX1, PRTG, PTAR1, PTPRD,
PTPRO, PTPRU, PUDP, PURB, PXDN, PXT1, PYGO2, RAB11FIP4, RAB15, RAB22A, RAB40C, RAG1, RALB, RALGPS1, RAMAC, RAMACL, RANBP2, RASGRP1, RASL10B, RB1, RBFOX1, RBFOX2, RBM38, RCN1, RDH10,
RDX, REEP1, RFX6, RGS16, RGS6, RICTOR, RIMS3, RIOK3, RNF38, RNF44, RNF5, RNF7, RORC, RPS6KA3, RPUSD3, RRM2, RRP1B, RSPO2, RUFY3, SAMD12, SAMTOR, SBK1, SCD, SCN11A, SCN4B,
SCN5A, SCRT2, SCUBE3, SCYL3, SEC14L1, SEC14L5, SEC24C, SEC31B, SEMA4C, SEMA4F, SEMA4G, SENP2, SENP5, SFT2D3, SGCD, SH2B3, SH3RF3, SIM2, SIRAL2, SKIDA1, SLAMF6, SLC12A9, SLC16A10, SLC16A14, SLC16A9,
SLC1A4, SLC25A18, SLC25A24, SLC25A27, SLC2A12, SLC30A4, SLC30A7, SLC31A1, SLC35D2, SLC45A4, SLC4A4, SLC5A6, SLC5A9, SLC66A1, SLC6A1, SLC8A2, SLC9A9, SLCO5A1, SLF2, SMAD2, SMAP2, SMARCAD1, SMARCC1, SMC1A, SMCR8,
SMIM3, SMUG1, SNAP23, SNN, SNX1, SNX16, SNX30, SNX6, SOCS4, SOST, SOWAHA, SOX13, SP8, SPATA2, SPEG, SPIRE1, SPRYD4, SPTBN4, SREK1, SREK1IP1, SRGAP3, SSH1, ST8SIA1, STAB2, STARD13,
STARD3NL, STEAP3, STIMATE, STK24, STK40, STRBP, STX17, STX3, STXBP5, SUCLG2, SULF1, SURF4, SWT1, SYT1, SYT11, SYT2, SYT7, TAB2, TAF9B, TARBP2, TASOR, TBKBP1, TBX5, TEAD3, TECPR2,
TET3, TEX261, TGDS, TGFBR1, THBS1, THOC2, THRSP, TIMM17B, TLNRD1, TMC7, TMED5, TMEM121B, TMEM143, TMEM234, TMEM26, TMEM65, TMPRSS2, TNFAIP3, TNFRSF1B, TNFSF9, TOB2, TP53, TPP1, TRABD, TRANK1,
TRAPPC1, TRHDE, TRIB1, TRIB2, TRIM67, TRIM71, TRIOBP, TRPM6, TSC1, TSC22D2, TSPAN2, TTL, TTLL4, TUSC2, TXLNA, UBE2G2, UBFD1, UBXN4, UFM1, UGGT1, UHRF1, UHRF2, ULK2, UNC5A, USP21,
USP24, USP32, USP38, USP44, USP47, USP6, UTP15, UTRN, VANGL2, VASH2, VAV3, VCF1, VGLL3, VPS26B, VSNL1, WARS2, WASL, WDR37, WIPI2, WNT1, XK, XKR8, XYLT1, YAF2, YBX2,
YOD1, YPEL2, YTHDF3, ZBTB39, ZBTB5, ZC3H3, ZCCHC3, ZFYVE16, ZFYVE26, ZNF275, ZNF280B, ZNF282, ZNF322, ZNF354A, ZNF362, ZNF473, ZNF512B, ZNF516, ZNF566, ZNF583, ZNF644, ZNF689, ZNF697, ZNF710, ZNF740,
ZNF784, ZPLD1, ZSWIM5

Study: PMC2896697
